Gene list: placenta (part 2 of 2)
Species: Homo sapiens
Database: Harmonizome dataset TISSUES Curated Tissue Protein Expression Evidence Scores
Description: The vascular organ in mammals except monotremes and marsupials that unites the fetus to the maternal uterus and mediates its metabolic exchanges through a more or less intimate association of uterine mucosal with chorionic and usually allantoic tissues; also: an analogous organ in another animal. (BRENDA Tissue and Enzyme Source Ontology, BTO_0001078)
Set type: tissue
Association: protein-tissue associations by integrating evidence from manual literature curation
Measurement: association by literature curation

Genes, continued:
BCAM, CLEC3B, ZXDA, ZNF160, SEC61G, CDK7, APEX1, GLIPR2, OCM, H4C13, DDX27, SULT1A4, ANXA5, ANAPC11, ESRRG, NT5DC3, ADCY4, CHFR, KAT5, GUCA2A, CIAO2B, USP25, CNOT2, PPID, NAB2,
SLC25A5, ATG5, LSR, LARP6, RPS23, RSAD1, MYCBP, PSME2, NR1H3, GJB3, REXO2, HLCS, TYMP, CSH1, ARPC1A, FKBP4, TRMT1, KCNJ6, FLAD1, MLH1, AATF, ZSCAN4, POLR2H, IGFBP4, SUPT4H1,
ARF4, CEP250, RNLS, NDUFA13, ORMDL2, MOCS1, BTD, EIF4A3, MMRN2, RAB11FIP1, RXFP1, ATRIP, EXOC2, C5AR2, AGPAT5, OPRK1, TFCP2L1, TNFRSF11B, NDUFA3, OSBPL6, IL6ST, SACK1H, PAPOLA, SLC38A1, STK38,
ZNF529, ALDH4A1, RNPEP, USP48, SP6, ADAM12, ZZZ3, PAXBP1, PIK3R2, CA4, MYORG, RPN2, EPRS1, CORO1B, SEC16A, PFDN2, PIGP, PPP2R3C, KIR2DL3, SLURP1, ITGB1, LAMA5, CREG1, RAD18, CDS1,
PCCB, CYP4F12, REV1, OTUD6B, SLC49A4, UQCC3, ZNF706, PPP6R3, IRF1, P2RY1, PALLD, HMGCS1, ALAD, ASTE1, ZNF281, IL2, CNIH4, DHX15, MORF4L2, CHST3, CETN2, PRR16, SENP5, ATP1A1, ZNF571,
ITSN1, SNF8, PTGFR, GPR20, CD63, EEF1G, TGFBR2, PGA4, CXXC5, SMPDL3A, HYAL2, MSRB1, PUM1, APOL1, CAPN15, CD34, TMED5, TMEM9, PPAN, MSN, SOCS3, AASDHPPT, PSG11, PSG6, NT5E,
GSTO1, DDX19A, LIMK1, HGS, SKIL, UNC93B1, MNS1, MTG1, FADD, APOL4, HSP90AA1, HSPA4, STRAP, GPRC5C, MYH14, HPGDS, SPCS1, AKAP11, WNT10B, GPANK1, TMEM154, UBA2, APOL6, OSTC, COQ8B,
OAT, RBM10, PDE8A, POLR1E, BRCC3, EIF3L, MYLK, ATP5PD, SLC11A2, GDI2, GNB2, RPS6, MYB, PAIP2, XCL1, KRT19, SOX10, PHYKPL, TXNRD2, ATP5MJ, MOB1A, NGRN, RBM41, AADACL2, CBX5,
COG3, SH3BGRL2, RFXANK, CCL11, CALM2, KLF6, KIAA0586, CAMSAP1, TMBIM1, ERVFRD-1, ADGRG6, ANGPTL1, FBLL1, ADSS1, CTSS, USP42, EXT1, CARD8, SLC8A1, RPL9, ABHD2, CSE1L, EPX, OSBP, GPBAR1,
AHRR, AMD1, RAB15, BLOC1S6, ARL6IP5, MBNL3, DIO3, MAP2K5, GBA1, KCNIP2, RPL32, TRIM62, FLT4, NLRP3, NUDT14, PXN, CASP4, KRT7, NEMP1, MYH9, PDE6D, ATP4A, NASP, CDC23, TMEM80,
TAF10, IL33R, MAN1B1, COL15A1, PGM2L1, NCSTN, POLD3, NDUFAF4, PDE12, CCSAP, TBC1D23, SAR1B, ATF5, TLR4, KLHL27, SLC52A3, EIF6, MAP2K6, RBM3, SORBS1, TNFRSF1A, SLC60A2, IL12RB1, AMOT, DCD,
PUM2, BNIPL, ASAP2, RHOT2, CNIH1, EVI5L, ATG10, HIGD1B, MUM1, RBPJ, LRRC8D, SUMO1, UNC119B, NIPAL1, LGALS13, ZFAT, PHLPP2, ATG9B, D2HGDH, STOML2, HBA2, ROBO1, E2F5, TAC3, HBG1,
EXOSC2, PNCK, HMGB2, PRKAR2A, MOV10, PNMT, TRPM7, DENND2D, TMEM86B, ABI1, SOAT1, MRPL18, MFAP3, USP4, CFAP410, UBP1, HNRNPH3, C14orf93, MINDY3, LIFR, MRPL28, RPS12, CSRP1, GYG1, PZP,
HSPA12B, SERPINB6, ZNF71, SOS2, SHTN1, MRPS24, SRD5A2, FEM1B, RNF146, SCARA3, SNRPD1, GLP1R, POMGNT1, PSMB2, COBL, MS4A8, SFXN4, MSANTD4, SACM1L, HPS5, TLR9, USP14, ZGRF1, SERPINA1, CYP7A1,
FGFR2, ING5, TMPRSS13, SPATS2L, SLC17A5, LPL, CHD7, MCM2, LTK, ATAD1, MFSD8, OLAH, HGF, DDX18, WDR55, SAYSD1, SQSTM1, UBE2D3, UGDH, CTAG2, ECHDC2, TGIF2, LHX2, GAA, CYLD,
DDX41, GAGE2D, NUSAP1, BRD4, PECR, RAB7A, VDR, HERC6, ASF1A, ZNF770, SUPV3L1, SSBP3, NAV2, BRF2, HOXB6, CSNK1E, PEX14, ZNF350, PFDN5, P2RX2, DDX31, AUNIP, ZNF625, YTHDF1, ERMARD,
CAPN2, GAPVD1, MINDY1, EPCAM, GATA3, CCRL2, ZBTB21, UFC1, DSCC1, TP63, PPP4R1, TMED3, ENO2, SNX4, TTYH1, GPHRA, PCOLCE, USP24, ACOT9, FGF2, SMAD1, LRRC40, DEPP1, VPS35, CERT1,
PDLIM2, EMSY, KMT2A, WNT10A, C1QL3, OSBP2, CLEC4M, ABHD10, LTAP1, AGAP1, VCAM1, ARL2, PEPD, CST3, HMG20B, CGB7, COQ7, RPS3A, SP100, MYL12B, CSNK1A1, PMM2, TSPAN14, FUBP3, SPTLC1,
CHCHD7, SUCLA2, FBN1, MCOLN1, NOP58, SDHA, PRSS23, CALHM5, RPL10, NEK6, SOX13, IRAK1, RNF44, CLDN7, LIMD2, NELFA, TXNDC17, TFRC, TMEM254, EXOC3L2, ZNFX1, IDO1, PHLPP1, CYTH3, WWTR1,
TAPBPL, XPA, ADPRM, ALG2, XRCC6, TRMO, SERPINB2, DHDDS, PGK1, ADRB3, CALCRL, KDM4A, TMUB1, FAP, KIT, DCAF13, CD84, RNF17, CRK, PTK7, PPIF, RFC3, NAF1, MAPK7, MME,
RPS16, TMEM184C, DPH7, RNF19A, PLA2G2D, RDH13, ITGB3BP, VGF, RHOT1, PTPN6, RSBN1L, CLOCK, TMEM39B, CHMP1A, TOR2A, CYP27A1, ANXA2, CLN3, BMAL2, CDIPT, PTPRB, PRR11, MID1, HIC2, SPP1,
LYPLAL1, TET2, DDT, INPP5A, DUS4L, ATP6V0E2, TBC1D20, ALAS2, SNX12, GINS4, CEP20, NDUFB6, KLF12, MNT, YWHAQ, JUNB, GLTP, WNT6, TMEM205, ABCA12, PUS3, RAP1B, PAK2, DPM1, UBASH3B,
RPS8, EIF3CL, TACR1, TGOLN2, PRKAG2, INSR, CD209, SSX2, ITGA5, HEY1, NEK3, RNF149, ANXA8L1, PTPN1, DDR1, STOX1, SLC36A1, TLR6, P2RY11, LAMTOR3, DLX3, FMC1, QPRT, SLC67A1, ATP1B3,
POLR2J2, POF1B, KCTD21, ATG16L1, MTFP1, BMP1, VIT, SYCP2L, MYL9, ASNSD1, BET1, SBF2, DNAJA1, TXLNA, MSTO1, CSTF3, CAPZA1, AARS1, MYD88, SEMA3F, ZNF85, TRMT13, LGTN, RPTOR, GANC,
NECTIN4, TTC1, TGM1, S1PR3, PELI1, ACP5, FOXO3, MRPL34, ANGPT2, CAST, NDUFB1, SOX15, CSN2, CREB5, TMBIM6, IMPDH2, HACE1, CTDSPL2, TIMP3, OLFML1, DDHD2, ZNF213, NSMCE1, FTSJ3, PGS1,
PLIN3, CHMP4A, FGF3, EFNB1, HSD3B1, VOPP1, CCPG1, INPP5B, MAT2B, POLR2F, HNRNPAB, UXT, ENKD1, CYP19A1, LBH, TYW1, CCDC59, CALCR, NKAP, TWIST1, RORA, HNRNPDL, SRSF3, PLAC8, CDC14A,
CNOT12, PPP1R13L, PPOX, IFT25, BMP4, ZSCAN32, PPP4R3B, TMEM132A, PTP4A2, NR3C1, POLR2K, CWF19L1, SLC4A9, SSUH2, CASS4, WT1, TMEM43, ZNF83, NOS3, MRPL32, NAIF1, PDLIM1, GTF3C4, SLC12A6, SFN,
THSD1, SLC15A3, COL5A1, B3GAT3, SLC6A15, URB1, CHTF8, CLDND1, GALNS, RNF20, TPP1, CFAP263, PSG8, DAXX, CDYL, CYB5D1, SGCD, TTLL4, METTL3, RANBP10, CEP63, HOXB2, CBR4, ZNF569, MYADM,
GRPEL1, PSMD10, EIF2AK1, GCM1, HIKESHI, ALPK1, RIOK2, MORN3, ARHGEF1, SNX27, RAP2B, PDCD6IP, UBTF, ZSCAN23, IQSEC1, MID1IP1, MED14, NDUFS5, TMEM128, HNRNPLL, XAF1, WWOX, TIMM9, LPCAT4, ORC2,
TMT1A, TMEM33, FBLIM1, SNX17, MT-ATP8, KHNYN, ANKRD17, NUP214, PARP2, SLC25A3, MYO19, NKD2, RPS15, TBK1, MTM1, FN3KRP, CORO2A, LIN7C, SCN3A, COL23A1, THOC5, SEPTIN6, SERPINB9, GHRL, POP7,
NLE1, DNM1P46, SGCB, MTERF4, CES1, GPR31, ACYP1, H4C11, LRIF1, EPM2AIP1, DAPK1, ARPP19, GCDH, ENPP1, DNAJB1, SMOC2, PSMC4, UBE2M, EMCN, SLC1A1, NACA3P, FAXDC2, RNASE1, BUB3, JHY,
PSMA1, MED23, PGM3, HSD17B7, CHAT, ZNF8, MECP2, SCAMP3, TMEM74B, SELPLG, NPC1, PDZD11, GPR87, HNRNPU, TSC2, UBB, TUFT1, IMP4, PLOD1, FEM1A, ITPKC, MYO9A, DHRS12, GBP1, UCKL1,
SEC61A1, ST3GAL1, WASHC3, DNAJC4, TMEM59, FRS2, ZGPAT, NMNAT1, MTAP, NDUFAF1, RALGDS, C2orf15, ACTR6, PARD6G, GUSB, ARID5B, NTHL1, HTR7, CHST1, SLX1A, ERG28, NID2, PPP1CB, SLC7A11, THOC2,
RHBDF1, SERINC3, NUP88, UPP1, NUDT15, DDC, NOD1, PLEC, SLC35F6, IFFO1, DIP2C, DNMT3L, GLMN, IDH3B, SERBP1, ZKSCAN3, RBX1, VPS16, HS3ST3B1, SPG7, BAZ1A, MADCAM1, NOL10, TBC1D10B, NUCB1,
SARS1, MACROH2A1, INSL4, ANO6, OGFOD3, LSM5, PFKFB3, MPV17L2, SMAD7, FIBP, ERCC6L2, ZNF3, AVEN, CNN3, ALCAM, DRC9, ARHGAP17, KBTBD8, PRG2, YIF1A, CGNL1, PPP2R5C, TWF2, CDK2, MNAT1,
AGFG1, DMTF1, PCSK2, TMEM168, RPS13, WDR75, ADAR, ZNF581, DLL4, GABARAPL1, DPCD, CCT5, HAAO, TCF15, TLE5, HNRNPUL1, OSTM1, EGFLAM, SLC22A11, CMBL, SFTPD, GCGR, LACTB, CLEC7A, IRAG1,
KLC3, ID1, SLC23A2, GREB1L, LGR5, ATP6V0A2, RNF170, MTRES1, CNNM2, PHLDA2, FCHO2, CCR7, NEDD9, RSPO3, ATP5MG, COL6A2, TBC1D3F, MPI, PAIP1, GOSR1, NECAP2, ARHGEF3, ADCYAP1R1, ARHGEF15, VPS4B,
ITCH, ZNF271P, TRAPPC3, SLC7A5, ARHGEF6, ENO1, ABI3, CRABP2, ACER2, SMC3, HSD11B2, STAU1, H2AC12, A2M, CYSLTR2, VGLL4, ABCF3, FBXO25, SMN2, MTO1, MEX3D, PCMTD2, PLK1, BRWD1, NCAPH2,
ELK3, NMRK1, PDE4DIP, ADHFE1, PCSK6, C8orf44, NOG, NR1D1, RECQL, NDUFB2, SLC52A2, PLCB1, MRPL51, THPO, TWF1, FER1L4, ZNF613, IFRD2, RBM33, HIGD1A, ST3GAL4, CKLF, PRLR, TLL2, CEP128,
ZFP42, TGFBR1, TUSC2, NDUFS2, POU2F3, RCAN3, RAI14, NEU1, LIN28A, DAG1, ME2, TGIF1, UBE2Q2, SDR42E1, EPC1, CFLAR, ZNF682, EIF3B, GSK3B, SLC3A2, ANKRD46, TMEM25, XBP1, RABAC1, NRXN3,
HAVCR2, IL36RN, SDC4, ENSA, TBXA2R, MYO1A, HOXA7, TUBB, HNRNPD, STRA13, H4C9, EFL1, COLEC12, AKAP12, LHX4, RPS29, NUMB, FTL, ACE, TUFM, KLF11, URM1, PGF, ZYX, STAR,
REEP3, MYOF, KARS1, ABI3BP, FOXP1, CEBPD, STARD8, RACGAP1, SCIN, BACH1, WDR33, PCDH12, WDR11, STYX, PSG5, DHPS, VPS13A, COG8, GPR82, CDH5, RSL1D1, ACP1, NRK, GFI1B, TBC1D19,
ANXA4, WWP2, BMPR1A, GPR157, DHCR24, LEP, FDX1, MCMBP, AK3, DUSP12, PAK1, GMPS, PAPOLG, MED6, ZNF614, OVOL2, RAF1, CALM3, AHSA1, KLF10, ADGRG1, CNN1, DEDD, CSTF2T, RAB3GAP1,
TACO1, TRIM16, NIPAL3, RPS4Y1, HMGXB3, COL1A2, ZDBF2, FGFR1, HPSE, RAD54L2, IFNA2, PPA2, ATP5MF, YY1AP1, KAT14, RRAD, CALHM4, PGA3, ARL8B, YWHAE, TPCN1, TM2D2, LOXL2, ARHGAP25, ITGB8,
NR1H2, ZRANB1, SLFN5, DLX5, FOXRED1, LEPROTL1, MCM5, WASH6P, PEX19, SLC9A6, RPS6KA3, MRPL52, ORC4, FLT1, SRPRA, GALC, TBC1D7, H3-4, RBFA, CCND2, TIGD5, RAB23, TPT1, SPINT1, SLC9A8,
ANTXR2, CAAP1, XRCC3, TRAT1, OGFOD2, GOLPH3L, PCNA, PLA2R1, ERVW-1, GJB7, SLC19A3, PNISR, FRAS1, RHOD, ARF3, ABRAXAS1, ARL5A, CFAP298, PDIA3, DNAJB6, STAG1, LAT2, GLMP, CDCA3, ACP3,
PKP3, ERRFI1, FRMD3, GFER, G3BP1, LAMA2, CHSY3, SLC29A1, SPINT2, IL1RAP, CCKBR, EGFL6, RFC1, FRAT2, DHRS4, MTX1, RAB1A, DPP4, EVI2B, RAB5A, BAIAP2, HERPUD2, F5, B3GNT1, CDKN1C,
RARG, ZNF765, KCNMA1, ITLN1, IRX4, S100A6, PIK3R1, PARD6B, PAX4, ZDHHC17, RPS5, DYRK2, SIRPB1, MBD5, HSH2D, TSG101, STIM1, CLCN7, SPTLC3, RPS10, ZBTB17, H1-0, DOCK1, AIF1L, CNTN2,
CCND3, ABCG2, TNFSF10, CFDP1, B4GALT1, PRSS8, ARHGAP12, GHR, AKT2, ENPEP, RPS2, RNF25, ALDH7A1, FAM120B, AGTPBP1, CWC22, PI3, MYEF2, BLOC1S4, TRHR, BRD9, TLR7, DAPP1, PGAP2, ALG3,
HMOX2, OSER1, NHERF1, CRYBG1, C1GALT1C1, METAP2, ENDOD1, CCNDBP1, SLC2A5, NOSIP, POP5, KCTD3, CYP4V2, NT5C2, PTPN9, GNAQ, SORBS3, EMB, RUSC1, GRB2, EDNRA, PIGY, CCN1, FNDC3B, NOTUM,
NCAPD3, DLAT, RANGRF, CISH, PLAGL1, SMAD4, SIRPA, EVA1A, NCOA2, UBE2W, ESR1, PPDPF, GDF5, BCKDK, IPO4, KDR, DDAH2, NDRG3, SOD1, ALKBH7, CYRIB, C1QTNF6, ATG7, TCEA2, RAB14,
EHD4, RDH11, PCGF2, TFB2M, MANSC1, YME1L1, GSR, SAE1, SELE, POGLUT1, CD36, SLC25A26, KLHDC3, ALG5, ANKRD33, WBP11, FBXW5, IGF1R, FBXW7, RARS2, NDUFAF7, TMEM117, CCND1, SLC7A7, APOL5,
SEMA4A, QRICH1, SACK1D, SIDT2, NT5C3A, ZC3H11A, ABCC13, IGBP1, TINAGL1, DDTL, TSEN2, COA3, RPL36, TRA2B, SLC35D2, RBFOX2, UBE2N, GNG5, ABCB8, GPR34, HPS3, MR1, TMEM216, CDC34, CNOT7,
TAGLN2, BABAM1, CSGALNACT1, NOA1, CNBP, ACTB, MRPL37, PTPN11, ENAH, TMEM45B, KIAA0319L, FCGR2C, COX15, GUCY1A1, TPGS1, PLK3, NAAA, BTN2A1, ZC3H7A, IDH3G, ESM1, ENDOU, MEST, ELOA, LNPEP,
KLRD1, FGF5, EMC8, FAM50A, UNG, AHCY, LUM, PPP4C, DEGS1, HECA, SP7, PLBD1, RTCB, ANGPTL4, RPL30, SYNJ2BP, DNAJA2, IL17RA, TGFBR3, PSG3, CTSB, CASKIN2, ECI1, PITX2, C9orf78,
SLC30A7, PPBP, ITGBL1, PAK4, MEAK7, TNFAIP8, QRSL1, GDAP2, ING4, ACVR1, SSR4, POLR2J3, EWSR1, STK26, DYNLT4, MRPS23, POLI, CASP5, ABCB9, MEN1, TTLL12, NOB1, TNFAIP2, TCP11L1, AP1M2,
PITX1, OXSM, ATOH8, DAGLB, SLC35C1, CDKAL1, FNBP1, FYTTD1, FUT7, MIDN, SUPT6H, SERPINB8, FLOT1, USP15, RPRD1A, ATP13A3, GOLGA3, THOC3, IGFBP2, GPR137, NRM, TRIM43, SAMHD1, FAM3B, SREBF1,
GPD1L, GPX1, LRPPRC, GJA5, ZNF775, STARD7, JPT1, FBXO3, GIMAP6, IGDCC3, XPO5, YRDC, CPAMD8, FHL2, GIMAP5, CRNKL1, TAOK1, CCDC167, PBLD, VAMP5, POGZ, TESPA1, NCF1C, ZDHHC18, BMF,
RPS24, PGM1, MAPK6, SLC25A24, ZNF354C, PLGRKT, YAP1, RNF126, MEFV, HAUS8, ACADVL, LTV1, TACR3, CHCHD1, SSX2B, PIGG, ACSS1, CCNE1, HOXB8, TINF2, GPER1, TIMM17B, SNRNP48, CD109, TM7SF3,
SNX14, PRSS36, SLC7A4, CD300LF, UBA52, EPHA1, ZNF346, ZMYM5, EIF3C, RGS19, KIF15, BCL7A, SEPHS1, VIM, KANSL2, AP1S1, NES, SH3GLB1, GRHL1, OTOG, SESN1, H4C8, GSTZ1, LRRC32, FAM120A,
MASP1, PRRG4, SRSF1, COX16, UBE2D2, SLC39A1, YTHDF2, RBBP8NL, B4GALT7, PVR, CEP57, NIP7, CRH, IFT74, FECH, CXCL9, THYN1, HNRNPF, GUK1, TYROBP, CDC14B, TREML2, COTL1, ATG4B, ICAM4,
SNRNP40, WNT4, QKI, PHLDA3, VPS26B, RBM7, PPP2R3B, GGT1, CSF1R, UFSP2, FBXO27, KLF7, DEPDC1B, ZSWIM8, VDAC3, DEPDC5, GSTA3, SEC13, NCAPG, C14orf180, RAB21, PYCR1, RPL7A, NFIL3, SOCS5,
SLC5A6, CSH2, ZNF740, TBC1D4, PLEKHH1, BAIAP2L1, POU1F1, NFE2L3, SNX1, EMD, TTC8, ZNF654, NCBP1, OR7A17, STAT1, MRPL48, DYNC1H1, GNB4, GCNT2, RPS6KB1, MTERF1, ZNF91, GCNT1, TRMT2B, LPAR6,
LOXL4, EXPH5, COL3A1, COL6A1, MSI2, SLC6A6, SYNE1, COLEC10, TFDP2, SFSWAP, STAP2, P2RX1, MAFK, TNFSF15, SP140, AFF2, UPK3B, RNASEL, SCCPDH, HS6ST2, RPL26L1, GALK2, THUMPD3, ALG6, SUCNR1,
SCD, MAP3K3, KCNN4, PLAT, SIRPG, TNKS2, STX4, TAOK3, MLF2, AMPD2, UCN, PSG9, FLNB, TOPORS, ACBD3, PMEL, NUCKS1, CANX, H4C6, PIGT, STRIP1, THOP1, ZSCAN22, XPO1, KDELR1,
DQX1, HM13, C1QL1, ERBB3, PPAN-P2RY11, TNFSF18, ALPG, FARP1, RIPOR2, TAAR1, TRAPPC2L, UBE3C, CLCN2, SDR9C7, CCNB3, KANSL3, QSOX1, ARMCX2, SEL1L3, GJA4, LIMK2, ZNF551, TEK, ZNF500, ADGRE1,
RNF216, CDCA7, PTPRC, SNX2, PCID2, AUP1, ZC3H15, CEBPB, DET1, KIF5B, HAPLN1, UBE2H, SMAD3, ABI2, KMT2B, SLC19A1, NLRP2, SCAMP1, DSC2, LUC7L3, HOXB9, RAG2, FCGRT, MRPL33, WIPF2,
NR2C2AP, CLIC5, FCGR2B, LGALS1, ZC3HC1, FOXN2, NDST1, ECE1, CTDP1, HSD17B1
